Organism: Rattus norvegicus
Source: Alliance of Genome Resources disease annotations
Evidence codes: IEA electronic annotation

Associated genes (1):
- Tonsl (tonsoku-like, DNA repair protein): implicated via orthology, IEA based on TONSL (Hsa)

Disease: spondyloepimetaphyseal dysplasia, Sponastrime type
A spondyloepimetaphyseal dysplasia that is characterized by spondylar and nasal changes, with striations of the metaphyses that has material basis in autosomal recessive inheritance.
Identifier: DOID:5684
Synonyms: skeletal dysplasia with extra-skeletal manifestations; Sponastrime dysplasia; Spondylar and nasal alterations-striated metaphyses syndrome; Spondylar and nasal alterations with striated metaphyses; TONSL-related condition
Parent terms: is a autosomal recessive disease; is a spondyloepimetaphyseal dysplasia
